testicular cancer
Homo sapiens, Rat Genome Database disease ontology annotations

A male reproductive system cancer that is located in the testicles.

Identifier: DOID:2998
Synonyms: cancer of testis; cancer of the testes; childhood neoplasm of the testis; malignant tumor of testis; pediatric testicular neoplasm; testicular cancers
Parent terms: is a endocrine gland cancer; is a male reproductive organ cancer; is a Testicular Neoplasms
Child terms with annotated genes: testicular lymphoma (1); testicular granulosa cell tumor (4); testicular germ cell cancer (177)
Evidence codes: IAGP association of genotype and phenotype; IEP expression pattern

Genes annotated directly (6):
- FGFR3 (fibroblast growth factor receptor 3): IAGP from ClinVar PMID:10053006; IAGP from ClinVar PMID:10360392; IAGP from ClinVar PMID:10607835; 2 more
- GSTP1 (glutathione S-transferase pi 1): IAGP PMID:9111193
- KIT (KIT proto-oncogene, receptor tyrosine kinase): IAGP from ClinVar PMID:25741868
- BCL10 (BCL10 immune signaling adaptor): IAGP from ClinVar
- STK11 (serine/threonine kinase 11): IAGP from ClinVar PMID:25741868; IAGP from ClinVar PMID:28869103
- SLCO1B3 (solute carrier organic anion transporter family member 1B3): IEP PMID:21625523

Further genes annotated to more specific terms (179):
ABCC5, ACE, ACSM6, ADA2, AKT1, AKT2, ALDH7A1, APBB2, ARID5B, ARL5C, ARPC1A, ASAH2B, ATG4B, ATP11AUN, ATP11C, ATP2A1, AUTS2, B3GALT5, BIRC6, C12orf71, C1orf94, C1S, C22orf42, CACYBP, CAMSAP3,
CCHCR1, CCT2, CD109, CDC123, CDRT15, CHAF1A, CHD1, CIAO1, CP, CUL2, DCUN1D1, DDB1, DDX47, DDX54, DDX6, DENND3, DGKZ, DICER1, DIS3L, DMD, DNAJA1, DNM2, DPY19L2, DUS3L, EIF4B,
EIF6, ELP5, ENGASE, ERGIC2, ERO1B, EXOSC10, FANCM, FCGR3A, FCGRT, FGD4, FGGY, FN1, FUBP1, FYB1, GABRR1, GCNT1, GNAS, GNLY, GRIP2, GSDMB, GSTO1, HACL1, HAUS6, HEATR3, HGF,
HSP90AB1, ICOSLG, IFT81, IK, IL17RB, IL2RB, IL37, IRAK1, ITGAE, ITGB4, KDM3B, KDM5B, KLHDC4, KLHL1, LAMA1, LONP1, LRCH4, MACF1, MARF1, MDC1, MED23, MERTK, MFN2, MIA2, MIF4GD,
MINDY3, MLKL, MUC17, MYD88, MYO3A, MYOM3, NCAPD2, NEB, NIPBL, NPTXR, NTNG1, NUP62CL, OBSCN, OSGIN2, OTOP1, OTUB1, PARP6, PDE2A, PGAM5, PKMYT1, POLA1, POU5F1, PPP1R10, PRKD3, PRODH,
PTCD3, PTPN11, R3HCC1L, RAD51AP1, RECQL4, RGS4, RNF19B, RPS23, RPTOR, SAT1, SCN7A, SELENOI, SLC16A9, SLC35B4, SLC35E1, SLC39A7, SLC9A6, SMARCAD1, SNRPA1, SPAM1, SPATA31A3, STAU2, SYCP1, TBC1D15, TCF19,
TDG, TEAD2, TECTB, TENM3, TERT, THOC5, TOX4, TPGS2, TPTE2, TRDMT1, TRIP12, TRMU, TROAP, TUSC3, UBA3, USP34, USP9X, VANGL1, VARS2, VHL, VPS72, ZAR1L, ZC3H7A, ZNF384, ZNF432,
ZNF587B, ZPBP, ZWILCH, ZYG11A
